IFNA1 (Homo sapiens): relations recorded in curated interaction databases

IFNA1 interacts with BMX (IntAct) [PMID 31585087]; CMTR1 (BioGRID) [PMID 33961781]; CR2 (BioGRID) [PMID 1849076]; CRK (IntAct) [PMID 31585087]; CRKL (IntAct) [PMID 31585087]; CSF1R (IntAct) [PMID 31585087]; DUSP3 (IntAct) [PMID 31585087]; EGFR (IntAct) [PMID 31585087]; ERBB2 (IntAct) [PMID 31585087]; FAM50A (BioGRID) [PMID 33961781]; FGD5 (IntAct) [PMID 31585087]; FGFR1 (IntAct) [PMID 31585087]; FLT1 (IntAct) [PMID 31585087]; FLT3 (IntAct) [PMID 31585087]; FOXF1 (IntAct) [PMID 33179750]; FRMD4B (IntAct) [PMID 31585087]; GAB2 (IntAct) [PMID 31585087]; GTF2IRD1 (BioGRID) [PMID 33961781]; HCCS (IntAct/BioGRID) [PMID 28514442, 33961781]; IFNA14 (IntAct/BioGRID) [PMID 28514442, 33961781]; IFNA16 (IntAct/BioGRID) [PMID 8810330, 33961781]; IFNA17 (IntAct/BioGRID) [PMID 28514442, 33961781]; IFNA21 (IntAct/BioGRID) [PMID 28514442, 33961781]; IFNA4 (IntAct/BioGRID) [PMID 28514442, 33961781]; IFNA5 (IntAct/BioGRID) [PMID 26186194, 28514442, 33961781].
IFNA1 interacts with IFNA6 (IntAct/BioGRID) [PMID 28514442, 33961781]; IFNA8 (IntAct/BioGRID) [PMID 26186194, 28514442, 33961781]; IFNAR1 (HPRD) [PMID 7932753]; IFNAR2 (DIP) [PMID 10395669]; IGF1R (IntAct) [PMID 31585087]; IL2 (HPRD) [PMID 3262520]; IRF9 (HPRD) [PMID 8454630]; IRX6 (IntAct) [PMID 33179750]; ISG15 (IntAct/BioGRID) [PMID 28514442, 33961781]; PDGFRB (IntAct) [PMID 7545675, 31585087]; PECAM1 (IntAct) [PMID 12535670]; PTPN11 (IntAct) [PMID 31585087]; PTPRC (IntAct) [PMID 31585087]; RABL2A (BioGRID) [PMID 33961781]; ROS1 (IntAct) [PMID 31585087]; SHANK3 (IntAct) [PMID 31585087]; SLTM (IntAct) [PMID 31585087]; STAM2 (IntAct) [PMID 31585087]; TOX4 (IntAct/BioGRID) [PMID 28514442, 33961781]; TRIO (IntAct) [PMID 31585087]; UBQLN2 (IntAct/BioGRID) [PMID 32296183]; ZAP70 (IntAct) [PMID 31585087]; ZNF586 (IntAct/BioGRID) [PMID 28514442, 33961781]; ZNF711 (IntAct) [PMID 33179750].
IFNA1 is in a complex with IFNAR1 (IntAct) [PMID 12040185, 14681455, 15561601, 23046138, 30936491]; IFNAR2 (IntAct) [PMID 12040185, 14681455, 15561601, 23046138, 30936491]; JAK1 (IntAct) [PMID 12040185, 14681455, 15561601, 23046138, 30936491]; TYK2 (IntAct) [PMID 12040185, 14681455, 15561601, 23046138, 30936491].